Organism: Schizosaccharomyces pombe
Source: PomBase single-locus phenotype annotations

Genes whose perturbation gives this phenotype (3):
- cpc2 (40S ribosomal protein RACK1): cpc2delta (deletion, Chromatography) PMID:19625445
- wis4 (MAP kinase kinase kinase Wis4): wis4delta (deletion, transcript expression level) PMID:9450957
- win1 (MAP kinase kinase kinase Win1): win1-1 (unknown, Not assayed or wild type, transcript expression level) PMID:9450957

Phenotype: delayed onset of increase in RNA level during cellular response to hydrogen peroxide
A cell phenotype in which an increase in RNA level that occurs as part of a cellular response to hydrogen peroxide begins later than normal. Total RNA or a specific RNA, such as the mRNA transcribed from a gene of interest, may be affected.
Identifier: FYPO:0004038
Synonyms: delayed increase in RNA level during cellular response to hydrogen peroxide; delayed onset of increase in RNA level during cellular response to H2O2; delayed onset of increase in RNA level during cellular response to hydrogen peroxide during vegetative growth; delayed onset of increase in transcript level during cellular response to hydrogen peroxide
Parent terms: is a abnormal cellular response to hydrogen peroxide; is a delayed onset of increase in RNA level during cellular response to oxidative stress
